Organism: Homo sapiens
Source: Harmonizome dataset Sanger Dependency Map Cancer Cell Line Proteomics
Set type: cell line
Association: gene-cell line associations by differential expression of genes across cell lines
Measurement: protein expression by mass spectrometry

Higher abundance (97):
- TOMM34 (translocase of outer mitochondrial membrane 34)
- TXN2 (thioredoxin 2)
- TMX3 (thioredoxin related transmembrane protein 3)
- COPG2 (coat protein complex I subunit gamma 2)
- ANTXR2 (ANTXR cell adhesion molecule 2)
- EIF4G2 (eukaryotic translation initiation factor 4 gamma 2)
- ANLN (anillin, actin binding protein)
- EIF2B4 (eukaryotic translation initiation factor 2B subunit delta)
- EIF3C (eukaryotic translation initiation factor 3 subunit C)
- PTPN12 (protein tyrosine phosphatase non-receptor type 12)
- SMTN (smoothelin)
- NT5E (5'-nucleotidase ecto)
- NMRK2 (nicotinamide riboside kinase 2)
- KPNA4 (karyopherin subunit alpha 4)
- TMEM258 (transmembrane protein 258)
- REXO2 (RNA exonuclease 2)
- UBE2Z (ubiquitin conjugating enzyme E2 Z)
- RAI1 (retinoic acid induced 1)
- GOSR2 (golgi SNAP receptor complex member 2)
- SPESP1 (sperm equatorial segment protein 1)
- TATDN3 (TatD DNase domain containing 3)
- ACTR1A (actin related protein 1A)
- LRRC59 (leucine rich repeat containing 59)
- IPO7 (importin 7)
- PPM1L (protein phosphatase, Mg2+/Mn2+ dependent 1L)
- AKAP12 (A-kinase anchoring protein 12)
- DYNC1H1 (dynein cytoplasmic 1 heavy chain 1)
- TRC-GCA13-1 (tRNA-Cys (anticodon GCA) 13-1)
- ADAMTS2 (ADAM metallopeptidase with thrombospondin type 1 motif 2)
- EHD4 (EH domain containing 4)
- DYNC1I2 (dynein cytoplasmic 1 intermediate chain 2)
- PTRH1 (peptidyl-tRNA hydrolase 1 homolog)
- RAB11B (RAB11B, member RAS oncogene family)
- ELP5 (elongator acetyltransferase complex subunit 5)
- FCHO2 (FCH and mu domain containing endocytic adaptor 2)
- ROCK2 (Rho associated coiled-coil containing protein kinase 2)
- SERPINB2 (serpin family B member 2)
- ACSL4 (acyl-CoA synthetase long chain family member 4)
- VPS53 (VPS53 subunit of GARP complex)
- COX19 (cytochrome c oxidase assembly factor COX19)
- ERVK3-1 (endogenous retrovirus group K3 member 1)
- IQGAP2 (IQ motif containing GTPase activating protein 2)
- MAP3K20 (mitogen-activated protein kinase kinase kinase 20)
- PIR (pirin)
- PSMC1 (proteasome 26S subunit, ATPase 1)
- COX11 (cytochrome c oxidase copper chaperone COX11)
- TUBB6 (tubulin beta 6 class V)
- TRMT1 (tRNA methyltransferase 1)
- TPM4 (tropomyosin 4)
- PPP4R1 (protein phosphatase 4 regulatory subunit 1)
- SCNM1 (sodium channel modifier 1)
- NCKIPSD (NCK interacting protein with SH3 domain)
- SEMA7A (semaphorin 7A (JohnMiltonHagen blood group))
- CIT (citron rho-interacting serine/threonine kinase)
- LRRC41 (leucine rich repeat containing 41)
- EXOC4 (exocyst complex component 4)
- LINC01600 (long independently transcribed non-coding RNA 1600)
- CEP78 (centrosomal protein 78)
- BET1 (Bet1 golgi vesicular membrane trafficking protein)
- JUND (JunD proto-oncogene, AP-1 transcription factor subunit)
- RAB8B (RAB8B, member RAS oncogene family)
- MSN (moesin)
- PLS3 (plastin 3)
- PALM2AKAP2 (PALM2 and AKAP2 fusion)
- METTL15 (methyltransferase 15, mitochondrial 12S rRNA N4-cytidine)
- BZW1 (basic leucine zipper and W2 domains 1)
- DST (dystonin)
- CORO1C (coronin 1C)
- DHPS (deoxyhypusine synthase)
- PSMC2 (proteasome 26S subunit, ATPase 2)
- DNM1 (dynamin 1)
- PGM3 (phosphoglucomutase 3)
- PSMD2 (proteasome 26S subunit ubiquitin receptor, non-ATPase 2)
- RAB23 (RAB23, member RAS oncogene family)
- SBDS (SBDS ribosome maturation factor)
- TWF1 (twinfilin actin binding protein 1)
- SACK1F (scaffolding CK1 anchoring protein F)
- HMGA1 (high mobility group AT-hook 1)
- RPP25L (ribonuclease P/MRP subunit p25 like)
- MTF2 (metal response element binding transcription factor 2)
- ZFTRAF1 (zinc finger TRAF-type and ring finger containing 1)
- IGF2BP2 (insulin like growth factor 2 mRNA binding protein 2)
- ARHGAP29 (Rho GTPase activating protein 29)
- KDM4E (lysine demethylase 4E)
- REPS1 (RALBP1 associated Eps domain containing 1)
- ARPC5L (actin related protein 2/3 complex subunit 5 like)
- PLEKHA6 (pleckstrin homology domain containing A6)
- SPAG9 (sperm associated antigen 9)
- AP3B1 (adaptor related protein complex 3 subunit beta 1)
- CDK5RAP3 (CDK5 regulatory subunit associated protein 3)
- DCTN3 (dynactin subunit 3)
- DNM2 (dynamin 2)
- SLC4A7 (solute carrier family 4 member 7)
- ITK (IL2 inducible T cell kinase)
- KRT73 (keratin 73)
- TSLIG3A (tRNA splicing ligase complex subunit 3A)
- FLNC (filamin C)

Lower abundance (97):
- IDI1 (isopentenyl-diphosphate delta isomerase 1)
- IFT25 (intraflagellar transport 25)
- PTGES (prostaglandin E synthase)
- ERICH1 (glutamate rich 1)
- ANK3 (ankyrin 3)
- ZNF512B (zinc finger protein 512B)
- GOLM1 (golgi membrane protein 1)
- MARCKSL1 (MARCKS like 1)
- SOD3 (superoxide dismutase 3)
- TMEM59 (transmembrane protein 59)
- HSD17B11 (hydroxysteroid 17-beta dehydrogenase 11)
- CUTC (cutC copper transporter)
- INO80B (INO80 complex subunit B)
- DCAKD (dephospho-CoA kinase domain containing)
- ITGB3 (integrin subunit beta 3)
- KIDINS220 (kinase D interacting substrate 220)
- GPATCH1 (G-patch domain containing 1)
- KCTD15 (potassium channel tetramerization domain containing 15)
- ANO1 (anoctamin 1)
- SLC35E1 (solute carrier family 35 member E1)
- NUP210 (nucleoporin 210)
- MGST3 (microsomal glutathione S-transferase 3)
- HIGD2A (HIG1 hypoxia inducible domain family member 2A)
- STAU2 (staufen double-stranded RNA binding protein 2)
- MB21D2 (Mab-21 domain containing 2)
- CHD3 (chromodomain helicase DNA binding protein 3)
- EMC9 (ER membrane protein complex subunit 9)
- TNFRSF21 (TNF receptor superfamily member 21)
- MRPL52 (mitochondrial ribosomal protein L52)
- BRMS1 (BRMS1 transcriptional repressor and anoikis regulator)
- HNRNPU (heterogeneous nuclear ribonucleoprotein U)
- PHRF1 (PHD and ring finger domains 1)
- TADA1 (transcriptional adaptor 1)
- HTT (huntingtin)
- SLC12A2 (solute carrier family 12 member 2)
- RPS27A (ribosomal protein S27a)
- LUM (lumican)
- STAM (signal transducing adaptor molecule)
- ALDH5A1 (aldehyde dehydrogenase 5 family member A1)
- GNAT2 (G protein subunit alpha transducin 2)
- SIRT1 (sirtuin 1)
- FGFRL1 (fibroblast growth factor receptor like 1)
- MARS2 (methionyl-tRNA synthetase 2, mitochondrial)
- EPSTI1 (epithelial stromal interaction 1)
- AMACR (alpha-methylacyl-CoA racemase)
- LOC105378759
- KRT2 (keratin 2)
- CCDC91 (coiled-coil domain containing 91)
- TRPM4 (transient receptor potential cation channel subfamily M member 4)
- LMNB1 (lamin B1)
- SRCAP (Snf2 related CREBBP activator protein)
- VIP (vasoactive intestinal peptide)
- NTF3 (neurotrophin 3)
- FABP5 (fatty acid binding protein 5)
- COMTD1 (catechol-O-methyltransferase domain containing 1)
- MORC3 (MORC family CW-type zinc finger 3)
- ZNF592 (zinc finger protein 592)
- RPL36AP9 (ribosomal protein L36a pseudogene 9)
- FBXL20 (F-box and leucine rich repeat protein 20)
- THTPA (thiamine triphosphatase)
- FUBP1 (far upstream element binding protein 1)
- RAD18 (RAD18 E3 ubiquitin protein ligase)
- MTRF1 (mitochondrial translation release factor 1)
- ARHGEF7 (Rho guanine nucleotide exchange factor 7)
- PFKFB3 (6-phosphofructo-2-kinase/fructose-2,6-biphosphatase 3)
- GGA2 (golgi associated, gamma adaptin ear containing, ARF binding protein 2)
- PTGFRN (prostaglandin F2 receptor inhibitor)
- DSE (dermatan sulfate epimerase)
- ACP6 (acid phosphatase 6, lysophosphatidic)
- HMGCS1 (3-hydroxy-3-methylglutaryl-CoA synthase 1)
- TRPC3 (transient receptor potential cation channel subfamily C member 3)
- ESRP1 (epithelial splicing regulatory protein 1)
- UCHL1 (ubiquitin C-terminal hydrolase L1)
- ECD (ecdysoneless cell cycle regulator)
- ENTPD1 (ectonucleoside triphosphate diphosphohydrolase 1)
- ALPG (alkaline phosphatase, germ cell)
- ZC3H8 (zinc finger CCCH-type containing 8)
- COL4A2 (collagen type IV alpha 2 chain)
- MFN1 (mitofusin 1)
- PTPRJ (protein tyrosine phosphatase receptor type J)
- VPS37B (VPS37B subunit of ESCRT-I)
- NRCAM (neuronal cell adhesion molecule)
- ICAM1 (intercellular adhesion molecule 1)
- BCAT1 (branched chain amino acid transaminase 1)
- PTK7 (protein tyrosine kinase 7 (inactive))
- CACUL1 (CDK2 associated cullin domain 1)
- TNXB (tenascin XB)
- TRIM33 (tripartite motif containing 33)
- FADS2 (fatty acid desaturase 2)
- CHD2 (chromodomain helicase DNA binding protein 2)
- CLCA4 (chloride channel accessory 4)
- MRPL51 (mitochondrial ribosomal protein L51)
- MRPL35 (mitochondrial ribosomal protein L35)
- DSG2 (desmoglein 2)
- TFAP2D (transcription factor AP-2 delta)
- CHTF8 (chromosome transmission fidelity factor 8)
- PRCC (proline rich mitotic checkpoint control factor)

Gene set: SK-LMS-1
cell line derived from Other Sarcomas Tumour (Cell Model Passports, SIDM01109)
Link: https://cellmodelpassports.sanger.ac.uk/passports/SIDM01109
